Organism: Homo sapiens
Source: Enrichr library lncHUB lncRNA Co-Expression
Set type: genes whose expression correlates most with the named gene across public RNA-seq samples
Resource: https://amp.pharm.mssm.edu/lnchub/

Genes (100):
- AAK1 (AP2 associated kinase 1)
- ACSM3 (acyl-CoA synthetase medium chain family member 3)
- ARID1B (AT-rich interaction domain 1B)
- ARID2 (AT-rich interaction domain 2)
- ASB14 (ankyrin repeat and SOCS box containing 14)
- BAHCC1 (BAH domain and coiled-coil containing 1)
- BPTF (bromodomain PHD finger transcription factor)
- C16orf54 (chromosome 16 open reading frame 54)
- C3orf80 (chromosome 3 open reading frame 80)
- CCDC144A (coiled-coil domain containing 144A)
- CCDC144NL (CCDC144A N-terminal like (pseudogene))
- CCDC169 (coiled-coil domain containing 169)
- CCN4 (cellular communication network factor 4)
- CDR1 (cerebellar degeneration related 1)
- CNTN3 (contactin 3)
- COL25A1 (collagen type XXV alpha 1 chain)
- CSKMT (citrate synthase lysine methyltransferase)
- CTSG (cathepsin G)
- DCHS2 (dachsous cadherin-related 2)
- DMXL2 (Dmx like 2)
- ELK4 (ETS transcription factor ELK4)
- EPHA3 (EPH receptor A3)
- FAT3 (FAT atypical cadherin 3)
- FAT4 (FAT atypical cadherin 4)
- FSTL5 (follistatin like 5)
- FTO (FTO alpha-ketoglutarate dependent dioxygenase)
- H2AC12 (H2A clustered histone 12)
- H2AC14 (H2A clustered histone 14)
- H2AC4 (H2A clustered histone 4)
- H2BC11 (H2B clustered histone 11)
- H2BC13 (H2B clustered histone 13)
- H2BC14 (H2B clustered histone 14)
- H2BC7 (H2B clustered histone 7)
- H3C1 (H3 clustered histone 1)
- H3C4 (H3 clustered histone 4)
- H4C1 (H4 clustered histone 1)
- H4C2 (H4 clustered histone 2)
- H4C5 (H4 clustered histone 5)
- IGSF10 (immunoglobulin superfamily member 10)
- IL17RD (interleukin 17 receptor D)
- KCNJ12 (potassium inwardly rectifying channel subfamily J member 12)
- KERA (keratocan)
- KRABD2 (KRAB domain containing 2)
- MGA (MAX dimerization protein MGA)
- MMP16 (matrix metallopeptidase 16)
- MTX3 (metaxin 3)
- NETO1 (neuropilin and tolloid like 1)
- OCLM
- ODAD2 (outer dynein arm docking complex subunit 2)
- OR10D3 (olfactory receptor family 10 subfamily D member 3)
- OR11H1 (olfactory receptor family 11 subfamily H member 1)
- OR11H12 (olfactory receptor family 11 subfamily H member 12)
- OR2G3 (olfactory receptor family 2 subfamily G member 3)
- OR51B6 (olfactory receptor family 51 subfamily B member 6)
- OR51C1 (olfactory receptor family 51 subfamily C member 1)
- OR51I2 (olfactory receptor family 51 subfamily I member 2)
- OR52B6 (olfactory receptor family 52 subfamily B member 6)
- OR52H1 (olfactory receptor family 52 subfamily H member 1)
- OR8B4 (olfactory receptor family 8 subfamily B member 4)
- OR8B8 (olfactory receptor family 8 subfamily B member 8)
- PBOV1 (prostate and breast cancer overexpressed 1)
- PLPPR3 (phospholipid phosphatase related 3)
- POLR1F (RNA polymerase I subunit F)
- POTEG (POTE ankyrin domain family member G)
- POTEH (POTE ankyrin domain family member H)
- POTEM (POTE ankyrin domain family member M)
- PRTN3 (proteinase 3)
- RAD54L2 (RAD54 like 2)
- RASGRP3 (RAS guanyl releasing protein 3)
- RTTN (rotatin)
- SOS1 (SOS Ras/Rac guanine nucleotide exchange factor 1)
- SPACA1 (sperm acrosome associated 1)
- SPATA31G1 (SPATA31 subfamily G member 1)
- SPDYE21 (speedy/RINGO cell cycle regulator family member E21)
- ST7 (suppression of tumorigenicity 7)
- TAS2R19 (taste 2 receptor member 19)
- TAS2R20 (taste 2 receptor member 20)
- TAS2R30 (taste 2 receptor member 30)
- TAS2R31 (taste 2 receptor member 31)
- TAS2R46 (taste 2 receptor member 46)
- TEX47 (testis expressed 47)
- THUMPD1 (THUMP domain 1 NAT10 acetyltransferase adaptor)
- TMEM200C (transmembrane protein 200C)
- TNRC6B (trinucleotide repeat containing adaptor 6B)
- TSHZ2 (teashirt zinc finger homeobox 2)
- USP22 (ubiquitin specific peptidase 22)
- VPS13B (vacuolar protein sorting 13 homolog B)
- WDR73 (WD repeat domain 73)
- ZBED4 (zinc finger BED-type containing 4)
- ZFHX4 (zinc finger homeobox 4)
- ZKSCAN3 (zinc finger with KRAB and SCAN domains 3)
- ZNF286A (zinc finger protein 286A)
- ZNF445 (zinc finger protein 445)
- ZNF462 (zinc finger protein 462)
- ZNF483 (zinc finger protein 483)
- ZNF609 (zinc finger protein 609)
- ZNF660 (zinc finger protein 660)
- ZNF70 (zinc finger protein 70)
- ZNF717 (zinc finger protein 717)
- ZNF852 (zinc finger protein 852)

Gene list: LINC02143
